cardiac myofibril assembly (GO:0055003)
Rattus norvegicus, miEAA, GO Annotations indirect mature

microRNAs (2):
rno-miR-34a-3p, rno-miR-133a-5p
